# piperidine

Organism: Homo sapiens
Source: Harmonizome dataset CTD Gene-Chemical Interactions
Set type: chemical
Association: gene-chemical associations by manual literature curation
Measurement: association by literature curation

An azacycloalkane that is cyclohexane in which one of the carbons is replaced by a nitrogen. It is a metabolite of cadaverine, a polyamine found in the human intestine. (Chemical Entities of Biological Interest Ontology, CHEBI_18049)

Genes (9):
- IFNG (interferon gamma)
- ACHE (acetylcholinesterase (Yt blood group))
- SRD5A1 (steroid 5 alpha-reductase 1)
- APP (amyloid beta precursor protein)
- BCHE (butyrylcholinesterase)
- BCL2 (BCL2 apoptosis regulator)
- IL2 (interleukin 2)
- SRD5A2 (steroid 5 alpha-reductase 2)
- CASP3 (caspase 3)

Link: http://ctdbase.org/detail.go?type=chem&acc=C032727
